# Sickle Cell Anemia

Organism: Homo sapiens
Source: miEAA, HMDD precursor

microRNAs (1):
hsa-mir-34a
